# Microglial cell, Cerebral cortex

Organism: Mus musculus
Source: CellMarker 2.0
Tissue: Cerebral cortex
Condition: normal

Marker genes (10):
- C1qa (complement component 1, q subcomponent, alpha polypeptide): reported as C1q; experiment (PMID 33446504)
- C1qb (complement component 1, q subcomponent, beta polypeptide): experiment (PMID 33446504)
- C1qc (complement component 1, q subcomponent, C chain): experiment (PMID 33446504)
- Cd81 (CD81 antigen): experiment (PMID 33446504)
- Hexb (hexosaminidase B): experiment (PMID 33446504)
- Lgmn (legumain): experiment (PMID 33446504)
- Olfml3 (olfactomedin-like 3): experiment (PMID 33446504)
- P2ry12 (purinergic receptor P2Y, G-protein coupled 12): experiment (PMID 33446504)
- Sparc (secreted acidic cysteine rich glycoprotein): experiment (PMID 33446504)
- Tmem119 (transmembrane protein 119): experiment (PMID 33446504)

Cell Ontology: CL:0000129
Papers: Prior activation state shapes the microglia response to antihuman TREM2 in a mouse model of Alzheimer's disease. Proceedings of the National Academy of Sciences of the United States of America 2021 (PMID 33446504)
